ischemic stroke
Homo sapiens, Harmonizome dataset GWASdb SNP-Phenotype Associations

Link: http://jjwanglab.org/gwasdb/gwasdb2/gwasdb2/go_trait/HP:0002140
Set type: phenotype
Association: gene-phenotype associations by manual GWAS curation
Measurement: genetic association by data aggregation from genome-wide association and other genetic association studies

Genes (119):
- ZFHX3 (zinc finger homeobox 3)
- FMNL2 (formin like 2)
- ARL6IP6 (ARF like GTPase 6 interacting protein 6)
- SLC5A4 (solute carrier family 5 member 4)
- PAPPA2 (pappalysin 2)
- PHF20L1 (PHD finger protein 20 like 1)
- CDKAL1 (CDKAL1 threonylcarbamoyladenosine tRNA methylthiotransferase)
- SPSB4 (splA/ryanodine receptor domain and SOCS box containing 4)
- ABHD2 (abhydrolase domain containing 2, acylglycerol lipase)
- UBE2Z (ubiquitin conjugating enzyme E2 Z)
- ALDH2 (aldehyde dehydrogenase 2 family member)
- PTPRD (protein tyrosine phosphatase receptor type D)
- TG (thyroglobulin)
- NUDT14 (nudix hydrolase 14)
- NAA40 (N-alpha-acetyltransferase 40, NatD catalytic subunit)
- EEF1DP3 (eukaryotic translation elongation factor 1 delta pseudogene 3)
- CIMAP2 (ciliary microtubule associated protein 2)
- A2ML1 (alpha-2-macroglobulin like 1)
- PDGFRL (platelet derived growth factor receptor like)
- ATP8B1 (ATPase phospholipid transporting 8B1)
- LRCH1 (leucine rich repeats and calponin homology domain containing 1)
- CELA2A (chymotrypsin like elastase 2A)
- TRAPPC11 (trafficking protein particle complex subunit 11)
- AFG2A (AAA ATPase AFG2A)
- DLG2 (discs large MAGUK scaffold protein 2)
- RYR2 (ryanodine receptor 2)
- CDH13 (cadherin 13)
- KCNMA1 (potassium calcium-activated channel subfamily M alpha 1)
- NCAM1 (neural cell adhesion molecule 1)
- TMEM181 (transmembrane protein 181)
- TMPRSS15 (transmembrane serine protease 15)
- HCN4 (hyperpolarization activated cyclic nucleotide gated potassium channel 4)
- DOCK4 (dedicator of cytokinesis 4)
- UGGT2 (UDP-glucose glycoprotein glucosyltransferase 2)
- TMEFF2 (transmembrane protein with EGF like and two follistatin like domains 2)
- CNTNAP2 (contactin associated protein 2)
- PTPRT (protein tyrosine phosphatase receptor type T)
- ADCY8 (adenylate cyclase 8)
- FNDC3B (fibronectin type III domain containing 3B)
- TNR (tenascin R)
- LUZP2 (leucine zipper protein 2)
- TMEM71 (transmembrane protein 71)
- ARNT2 (aryl hydrocarbon receptor nuclear translocator 2)
- UMODL1 (uromodulin like 1)
- CCDC3 (coiled-coil domain containing 3)
- SLC18A1 (solute carrier family 18 member A1)
- PRMT8 (protein arginine methyltransferase 8)
- TPTE2P1 (TPTE2 pseudogene 1)
- ADAM17 (ADAM metallopeptidase domain 17)
- PUM3 (pumilio RNA binding family member 3)
- ZNF366 (zinc finger protein 366)
- SGK1 (serum/glucocorticoid regulated kinase 1)
- SLC5A9 (solute carrier family 5 member 9)
- BTLA (B and T lymphocyte associated)
- ANO3 (anoctamin 3)
- NIN (ninein)
- LINC00474 (long independently transcribed non-coding RNA 474)
- NLRP9 (NLR family pyrin domain containing 9)
- RGS13 (regulator of G protein signaling 13)
- AKT3 (AKT serine/threonine kinase 3)
- PLPP4 (phospholipid phosphatase 4)
- PPT2 (palmitoyl-protein thioesterase 2)
- DGCR2 (DiGeorge syndrome critical region gene 2)
- PZP (PZP alpha-2-macroglobulin like)
- MCC (MCC regulator of Wnt signaling pathway)
- HHAT (hedgehog acyltransferase)
- ANO6 (anoctamin 6)
- GAD2 (glutamate decarboxylase 2)
- OTOG (otogelin)
- GLIS1 (GLIS family zinc finger 1)
- BCL2L2 (BCL2 like 2)
- CSMD3 (CUB and Sushi multiple domains 3)
- UBA2 (ubiquitin like modifier activating enzyme 2)
- SULF1 (sulfatase 1)
- RBM20 (RNA binding motif protein 20)
- BCAN (brevican)
- MAP4K3 (mitogen-activated protein kinase kinase kinase kinase 3)
- GRID1 (glutamate ionotropic receptor delta type subunit 1)
- ARHGAP44 (Rho GTPase activating protein 44)
- HEPACAM2 (HEPACAM family member 2)
- SEMA5A (semaphorin 5A)
- UBA6 (ubiquitin like modifier activating enzyme 6)
- TBC1D8 (TBC1 domain family member 8)
- GRM7 (glutamate metabotropic receptor 7)
- ST6GALNAC3 (ST6 N-acetylgalactosaminide alpha-2,6-sialyltransferase 3)
- STK32B (serine/threonine kinase 32B)
- IRF8 (interferon regulatory factor 8)
- THRB (thyroid hormone receptor beta)
- TMEM165 (transmembrane protein 165)
- PIGR (polymeric immunoglobulin receptor)
- MBL2 (mannose binding lectin 2)
- PRR5L (proline rich 5 like)
- SOX5 (SRY-box transcription factor 5)
- CHSY3 (chondroitin sulfate synthase 3)
- FAM241B (family with sequence similarity 241 member B)
- ROBO1 (roundabout guidance receptor 1)
- PLA2G4C (phospholipase A2 group IVC)
- ST6GAL2 (ST6 beta-galactoside alpha-2,6-sialyltransferase 2)
- PKNOX1 (PBX/knotted 1 homeobox 1)
- VPS50 (VPS50 subunit of EARP/GARPII complex)
- SLC25A37 (solute carrier family 25 member 37)
- JAKMIP2 (janus kinase and microtubule interacting protein 2)
- HUNK (hormonally up-regulated Neu-associated kinase)
- SEMA3D (semaphorin 3D)
- CASC15 (cancer susceptibility 15)
- SPEG (striated muscle enriched protein kinase)
- CETP (cholesteryl ester transfer protein)
- ARHGAP6 (Rho GTPase activating protein 6)
- DRD2 (dopamine receptor D2)
- ARHGAP24 (Rho GTPase activating protein 24)
- ADGRB3 (adhesion G protein-coupled receptor B3)
- BFSP1 (beaded filament structural protein 1)
- CELSR1 (cadherin EGF LAG seven-pass G-type receptor 1)
- SUPT3H (SPT3 homolog, SAGA and STAGA complex component)
- LLGL2 (LLGL scribble cell polarity complex component 2)
- PIEZO1 (piezo type mechanosensitive ion channel component 1 (Er blood group))
- SPTB (spectrin beta, erythrocytic)
- KCNK17 (potassium two pore domain channel subfamily K member 17)
- KCNIP4 (potassium voltage-gated channel interacting protein 4)
